# negative regulation of sphingolipid biosynthetic process

Organism: Aspergillus nidulans FGSC A4
Source: Gene Ontology annotations
Aspect: biological process
Evidence codes: IMP mutant phenotype

Any process that decreases the rate, frequency or extent of sphingolipid biosynthesis. Sphingolipid biosynthesis is the chemical reactions and pathways resulting in the formation of sphingolipids, any of a class of lipids containing the long-chain amine diol sphingosine or a closely related base (a sphingoid).

Genes annotated directly (2):
- ANIA_05217 (lipid-binding protein pilA): acts upstream of or within, IMP PMID:26468899
- ANIA_07683 (MARVEL domain-containing protein): acts upstream of or within, IMP PMID:26468899

Identifier: GO:0090155
Parent terms: is a negative regulation of lipid biosynthetic process; is a regulation of sphingolipid biosynthetic process
Regulates: negatively regulates sphingolipid biosynthetic process
